NR1H3 (nuclear receptor subfamily 1 group H member 3) (part 2 of 2)
Homo sapiens, TFLink, small- and large-scale evidence

Targets, continued:
MYH9, ZNF16, HLA-DOB, GOSR2, DNAH7, SLC2A2, RMDN1, MAN2C1, GPX2, CYP51A1, PSAP, ULBP3, NEK10, PLEKHM3, PRICKLE4, SHMT2, TRIM6-TRIM34, INO80C, GPR137, TCF7L2, TSPAN14, GMPPA, RNF212, TMCO4, C17orf75,
SLC12A6, SMIM30, RBM42, CIRBP, ARPIN-AP3S2, WFDC10B, NEDD8-MDP1, STPG4, DYNLT1, TNFSF10, FAM107B, MTX1, PIGC, HMGB1, MSN, MISP, TMEM266, NAGLU, SERPINB1, KPNA7, SRSF2, ANKRD40CL, RO60, DDX42, DUS2,
AP4E1, USP36, H1-10, RASSF4, CEP170B, ABCE1, SLC61A1, NSUN4, SWI5, TM9SF4, ASXL2, MYO1B, NDUFA12, VMA12, ZNF816, TRAJ7, ZFHX3, NIPSNAP1, TRIM62, FXR1, MGAT4C, MSANTD4, NAPG, NODAL, IL1RN,
SORT1, LDLR, AHNAK, SYNE2, PCNX4, FAM149A, OR2G6, LRRC57, SUSD4, SMARCAD1, ZPLD1, NES, ZNF408, ATXN10, CCDC50, POLR3D, EXOSC3, IL15RA, LDLRAD4, PHYHIP, EMC8, FAAP24, ANKS4B, EPB41L4A, MUCL3,
TFRC, HBP1, TPI1, SORBS3, IDH1, WASHC5, SNRNP35, CCDC38, MBD6, SLC1A5, CHRAC1, MASP1, PSMD1, SEMA3C, LRRC59, WDR19, ARID1A, SERPINA1, TMEM139, ATP1B1, LRRTM4, SYBU, MYL11, LIN7C, OXSR1,
TCF3, SLC12A8, YARS1, CYP2S1, SULT1B1, MEF2D, AMBN, EMC4, XPOT, THRA, ASPH, EHBP1L1, RPS11, ASAP2, DNAJC25-GNG10, NEUROD4, IFIT1, ELF3, RPL37, SPTSSB, DCUN1D5, MET, SRD5A3, CFLAR, RBM28,
FEM1B, RAB26, RHEB, MYO10, NEDD4, IFT74, CLDN1, BHLHE40, STX19, HOXA3, RBFOX2, PARPBP, NDUFV1, NSL1, DHTKD1, COPS7B, MRPL43, AGT, SF3B5, ITGA1, PBX1, DTWD1, ZNF211, LCN2, PTS,
RNF19A, ULK4, SVOP, C18orf21, UBR2, MED17, PRPF19, ZNF770, LMBR1L, PTP4A2, CHUK, PHF7, BMP1, RAB11FIP5, KRTAP2-3, ZNF341, TBC1D19, ACYP1, TSFM, SPPL2A, PCSK1, CAPN2, CCDC146, RBMS1, RAB5IF,
RBM7, XPNPEP1, SLC22A23, FLII, SHBG, MESP1, MRPL13, RHBDD3, HDAC9, TRPS1, MKNK2, GNG5, SAE1, IKZF5, YPEL2, GPN3, MED18, POLR2M, PROM2, AFF4, SLC1A1, DUSP14, TP53I3, PCNX3, FKBP2,
LACTB2, ASB3, TSC22D3, RAB7A, FYRD1, RSRC2, HOXC5, BBC3, SIGLEC15, PHF5A, ABCF2, ARPC5L, PSMA1, MACROD2, SMPD1, PANK1, WDR13, CERS6, LAX1, PIPOX, IL36RN, SEZ6, COX11, SFTPD, MASTL,
C19orf33, SRSF11, LYPD3, PHTF2, TMPRSS4, RBL1, SH2D4A, NIBAN2, TMEM51, FBXO48, AKT2, POC1A, RBSN, NUP153, IRGQ, RGL2, SLCO4A1, TYW1, FBXO28, KBTBD6, TLE3, RALA, NDUFAF6, SELENOK, SLC46A3,
JUNB, TLCD2, TIGD6, ARL2BP, NDUFB5, ADCY4, ABLIM1, PYROXD2, ZER1, CCT6B, NMRAL1, ABI2, NLE1, ARFGAP2, KCTD11, PTEN, SEZ6L2, DEFB1, KCTD20, TAGLN2, H2BC17, PABPC1, PRSS16, SLC25A44, SLC48A1,
RGS3, BBX, INTS7, ZNF513, EXOC2, TUBA1B, NFKB1, SMNDC1, CLK2, ZNF17, RNF43, MAN1A2, RHOQ, CLIP4, RBM27, LMBRD1, FAN1, C1orf226, DYRK4, ARHGDIB, PHACTR4, DDX1, NDUFS2, LTBP3, C11orf86,
ZNF688, POLR2J3, TMEM248, NQO2, ACAT1, SMAD5, RPS6KA6, LPP, MRPS10, ZNFX1, ANKRD9, TPRG1L, MCL1, UPK3B, TIGD1, SH3BP2, UGGT2, ENKUR, RBMX, ATP6V0D1, PHAF1, CSGALNACT1, RECQL5, COPS8, ECH1,
TANGO2, BRINP2, CENPU, ZC3H7B, RAG1, IGFL4, RNASEH1, TIMM29, LRRN3, ARL13B, CRIPTO, FMN1, CMTR1, METRNL, NGRN, MRPL2, IQGAP2, TBC1D15, SLC25A28, RDH5, SSTR5, ZNF185, STRA6, TSPAN8, SRCIN1,
UNC80, IKZF4, ZMYM5, COG7, HOXA5, PPP1R37, PARN, ALKBH8, ZNRF2, TOMM5, CILK1, KLRC2, SMPDL3B, MEF2A, MAGOHB, UNC93B1, IGF2BP2, ALKBH3, ZNF527, TBC1D9, CLRN3, AMACR, NDUFB7, TACC1, METTL2B,
ELP5, H2AC7, NOL11, REN, TRDMT1, NKAP, KRTAP2-4, ZNF721, MS4A15, MBNL1, FBXL12, ZSWIM8, NEK6, NEMF, RPL27, FBXL18, NT5DC4, CAV1, GATAD1, ARHGEF10L, ZNF551, HDGFL2, ZNF251, LRRC49, ATF7-NPFF,
PLEKHA6, SPATA1, IFT20, HTR1A, PIP4K2B, RRN3, FOXRED1, FBXL6, ADGRA2, RFC1, ACTG1, MGST1, ZNF34, MYO15B, ERMP1, POLR2J, MRPL40, FKBP14, TMEM205, ST3GAL4, UBE2F, PNPLA2, SLC22A11, PEX1, YIPF6,
CEACAM19, DCBLD2, SESN2, SHARPIN, TRIP4, BARHL1, SLC35F5, YPEL5, ARVCF, LGALS2, PATZ1, ZBTB20, DUSP28, RNF20, EIF2B2, CALML4, YJU2B, SREBF1, ZNF791, RABGGTB, CDH24, CDC42EP3, TOMM22, KAZALD1, KIF1B,
STN1, EXOSC9, IFT52, ENTR1, SPTBN1, NUF2, HDAC2, PITPNM1, NSG2, VPS18, HNRNPK, AOAH, YIPF5, AP3S1, ARHGEF12, CEP41, B3GALT6, TNS4, AFTPH, EMP1, ZNF888, PTMA, PARP4, ATP7A, ATAD2B,
TRAF2, STYK1, WDHD1, SMAP2, EDN1, HIF1AN, VOPP1, CFAP221, SOCS2, EHF, SLC30A6, HOXC10, ABHD16A, VIM, ARAP1, STEEP1, FBXO47, RCAN1, NPLOC4, CTDSP1, CHI3L2, CWC25, MAML2, MXD1, SVIL,
CELSR1, HEMK1, GDF9, AADAC, CCDC6, UPF3A, MED22, CFTR, BHLHE41, ZNF318, RBM39, RUNX1, PTPRO, COX19, B9D1, SEMA5B, ACADM, COMMD2, MAP3K11, NKIRAS2, POLE, EIF5A, SPINK1, PRDM1, EIF3J,
EXOC5, FOXN3, IPO4, PRSS27, TIPIN, UBE2Z, ALDH3B1, CXCL17, FKBP9, VPS25, THRSP, SCAND3, SAC3D1, TMEM68, CALCOCO1, RBIS, LPIN1, RPAIN, RNF186, MAFG, KANSL3, PLXNB2, FBXL2, ZBTB45, SH3TC1,
HSPBP1, CPSF1, ZFR, TENT2, PFDN4, PPME1, RMDN2, ITGB5, MYCL, MTHFD2L, UPP1, CHMP5, LMAN1L, UBE2H, HERC3, BZW2, FASTKD5, EIPR1, LRCH1, FRAT1, STRIP1, KLRK1, GLCE, FCRLB, ZNF282,
ELL3, ZNF391, MRPL22, MPHOSPH6, PPP4C, SPPL3, SPDEF, CALM2, CDCA5, VAMP2, IRS1, IRF3, DAAM1, ITSN2, DKK1, DHRS1, CHTF18, EXTL3, FZD5, DDX60L, VPS52, DHRS9, SLC38A6, DHFR2, TMEM125,
SPNS1, DNAJC19, PC, VMP1, COX16, SHKBP1, SSUH2, PRCP, TERF2, DENND1A, LHFPL5, ALDH1A2, C2CD5, NADK, TOR1AIP1, BAG1, ZNF292, C19orf73, MRPL53, ACOX3, LIMK2, DAG1, CAPN9, GAS2L1, SEC61G,
CDC14B, TSLIG2, DRC12, CGRRF1, HNRNPD, YWHAZ, ZBTB26, TIMM10, SPRYD7, RAB27A, STX1A, WDFY1, PPP2R5B, SLC27A5, BAIAP2L2, TPPP3, FGF14, HOXB4, TGM2, EIF2AK1, VRTN, RNF39, CTSZ, AGO2, DENND2B,
ZC2HC1C, ATP13A4, EPS8L2, ZNF155, ANXA10, RASSF7, LPCAT4, TECPR1, FRMD4B, SNRPE, EBAG9, ATG4C, P4HA2, BRD2, SELENOH, CD55, UPF1, DCDC2B, TPRKB, MRO, PHF13, ERCC3, ABCA1, CYTIP, SAPCD2,
TIPARP, ZNF460, ADD3, PDE6D, SCMH1, DIXDC1, NSUN6, RNPEP, CENPQ, ZMYND11, MAT2B, CKAP5, CNPPD1, SLC25A6, IL6R, EXPH5, TRPC4AP, NSRP1, RPL36, HES5, CFAP20, FAU, TTC39A, AGR3, TBL3,
EIF3E, ENOSF1, TCTN3, OSBPL11, RABAC1, RYK, ABCD3, RFXANK, HNRNPUL1, ZNF641, PNKD, CAP1, DMXL2, MTA2, APBB3, WDR62, CDK5, FRS3, GSTP1, FDXR, SULT1A2, LDB1, TINAGL1, ZSCAN21, PLPP1,
DDX41, ATXN2, GNB2, FAF2, TSLIG3B, CTSA, DAB2IP, URB1, TOMM40, ZBTB25, PPFIBP2, ERCC6L2, SLC2A4RG, FANCI, DEPDC4, CREBRF, ZEB1, ANKS1B, ZNF839, DESI2, PARP9, EDEM3, JADE2, CEACAM1, GPKOW,
MTIF2, ANAPC2, ANXA4, RELA, AKAP3, DIRAS2, COX8A, STMP1, KAT8, RUBCN, LOXL1, EIF2S3, OSGIN1, DAGLB, NDUFS1, PUS10, NDUFA7, RMC1, COX6B1, PAXX, RNF220, RHOC, TRAF3, COBLL1, BCL6,
SMARCA5, COL27A1, PRKG2, NFAT5, HMGN2, NUCB1, TANK, ASTL, PERP, COX7B, GASK1B, FOXP4, G6PC3, GTF2I, SAMD11, FDX1, TFAP2A, IL5, GTPBP3, FFAR4, NEB, ATG9A, LRSAM1, UQCRQ, ANAPC7,
ZNF321P, BRCA1, COQ6, AAR2, CSRP1, ZNF234, MIX23, MMRN2, SLC38A11, U2AF2, DSTN, MAP2K6, RAD50, MGST3, CCZ1B, WDR1, MAOA, EXOSC4, VPS13B, ZNF491, RFT1, DSCC1, SMG9, APOBEC3B, RBBP8,
POLK, SBDS, ANKHD1, NSMCE2, GORAB, SYN2, ADAM22, ARRDC2, FBXO24, RIOX1, DDX10, CCDC112, TOP1, SF3B1, TBC1D10B, NOL4L, THAP10, GPAA1, EHD2, CXXC4, COG1, YIPF2, HAX1, PTDSS1, CBFA2T2,
RNFT1, AKAP6, SCYL3, TFF3, PGAM5, RRAGC, SLC20A1, SLPI, ADTRP, SEC63, CCNA2, ZNF337, NFE2L1, FIRRM, BRAF, SIRT1, S100A16, ZNF594, RNF224, S100A2, TBL1XR1, SLC38A10, TYW5, PNKP, SYTL3,
PPM1H, RNF216, HMGB2, RAP2A, CYP4A11, PECR, DNAJC2, ANXA1, ACACB, ZCCHC2, APOL2, APOLD1, MISFA, ATL1, TP53, BABAM1, PAN3, SNX27, RARS2, MMP7, PHKG2, BRK1, FAM53C, PROKR1, SPAG1,
FNDC3A, LRP6, SDAD1, PEX13, DCAF17, CYP26B1, MRPL39, VANGL1, ADAMTS6, CFB, SLBP, FRMD6, PLEKHG4, FAM20B, SNRPA1, KLC2, CCNC, CXCL3, GAL3ST1, TGFBR2, POLDIP2, NQO1, RPN2, PPP1R8, FKSG59,
CAPN13, PRKD2, ADRA1D, SAXO4, PBLD, DGKA, NXN, DDIAS, AP2S1, TGFBI, CCDC191, TADA1, NRP2, DOK7, ARMH1, FBXO22, RDH11, KANSL2, PRDM8, GRHL3, CORO7, INAVA, EDC4, ITPRID1, SCAF11,
EGF, DGCR8, ATP10B, ZBTB10, KRT7, SLC24A1, SLC67A1, DUS1L, LIN54, SLC44A2, UPF2, CHMP3, ROR1, IFT56, CLMP, KIFC2, LZTS3, HASPIN, SNAPC5, AK9, SETDB1, MBD5, PPARA, LSM8, SLX4IP,
C4orf36, ISG20L2, CLNK, ZNF416, RAB31, MPLKIP, QTGAL, ARHGAP10, RPS4X, L3MBTL1, GAS7, DGAT1, ACBD5, IKZF3, ARMC7, SALL4, MTA1, MTF2, ENTPD6, TMEM161B, ZBTB38, FRA10AC1, THBS3, C11orf24, BIVM,
CTSH, RBM4, SLC41A2, ATP5MC2, MEGF8, LRIG2, FAM161B, GSN, NUDT3, PARP10, SHROOM3, TMEM150B, SCYL2, RPL17, CSKMT, VPS41, SLC5A9, DRAP1, SLC39A14, ZHX3, PLA2G4D, BCL9L, ENC1, BMP4, STOML2,
TCP1, EIF1B, CALB2, KLRC3, FASTKD4, FCF1, GSK3A, STRN, BAG6, MAD1L1, CLDN4, GFI1B, RARA, MRPL36, GTF2IRD1, DNAJC24, TSTD1, ING4, TXNDC9, CLASP1, METTL25B, ZNF233, LATS2, MACROD1, RIPK2,
SH2B1, CAPZB, NGLY1, SPECC1, CNOT9, CD36, ARID5B, LGALS8, FOSL1, FAM47E, SCRT1, MRPS18C, SLC39A4, BANK1, DERA, FAM25G, SNCG, DBNL, CREBL2, BLZF1, RPS28, VGLL1, TDO2, FASN, CNN3,
CDC16, SRRM5, KCTD5, TMPRSS7, RUSC1, SPRY2, SDHD, ESYT1, DELEC1, TMEM101, RPS5, MTG2, UBALD1, YTHDC2, CTNNBL1, ALAS1, RPL27A, TFEB, ABCC3, WDR75, LMF2, ATOSA, SNTB1, GSTK1, LRRC14,
BRMS1, NBEAL2, RPS18, SRP68, TK2, SLC2A1, KMT2A, COLGALT1, CACNB1, RIOK2, STARD7, KALRN, PPP2CB, FIG4, RAB25, SLC22A5, PPEF1, OSBPL5, AGXT, GRAMD1C, ZNF165, KIFBP, CDK20, SPAG9, AREL1,
UPRT, ANO8, SMC6, DGCR6L, ITGB3BP, KRT13, ACTRT3, AP4B1, MBLAC2, ZNRD2, ACTR3, MRPL3, ZNHIT3, NDUFS3, METAP1, DENND2D, BIRC2, CASP9, RASSF6, KDM4D, C9orf72, SF3A3, RTN4, ZNF227, ATP6V0C,
ZDHHC5, LONRF1, HM13, ZNF518A, STEAP2, ZNF823, OXSM, C11orf71, RPL21, ALDH1A1, CWF19L1, PFKFB3, IMPDH2, TMC5, ARPP19, FBXL17, EFCAB7, OPA1, KIAA1586, PKD1, PICALM, FAM222B, ZNF217, CYRIB, MMP24OS,
COXFA4L2, CDC73, MSL2, UBE4B, ZBTB11, KRT19, STX18, BRD3, GRHL2, SH3KBP1, KITLG, UPP2, CAB39, ZNF572, MAVS, CERT1, RNF34, ZBP1, TLCD1, DENR, MAL2, AATF, EZR, PHLPP2, BRPF3,
TERF1, ARHGAP21, WNT2B, GPRC5A, LAMC2, TRUB1, MTERF4, POLR2E, HINT3, DHX8, NPDC1, MED14, EPHX2, TTC8, DEPP1, QNG1, CSF2, SNUPN, AAGAB, RPL37A, WDR43, NOP16, HOXC9, CYB561D1, CDK11A,
MYNN, RAD9A, ARHGEF1, SPNS2, SNAP47, BDH2, FAHD1, RBM25, ZNF653, FBXO36, SAMD10, MYO1E, MUS81, GPALPP1, MTREX, TPCN1, SULF2, AGL, COL17A1, NUP93, DDIT4, IPO11, MCTP1, ECE2, UBE2R2,
IRS2, LAMA3, HEATR1, IQSEC2, SOCS4, MRPS12, POM121L2, MRPL27, NANS, KRT17, ACLY, FADS1, WEE1, ZAR1L, MRPL47, PIERCE2, CD22, TBP, ALOXE3, BTBD16, BLOC1S5, ZRANB2, LEO1, TNS2, HSPA2,
KMO, STK17A, COX18, PSPC1, CAPRIN2, TMC6, CDHR5, NAA20, CCDC80, HINT1, SUN2, LRCH3, C17orf67, PLIN2, SLITRK6, TRIM21, SMARCD2, CLIC3, CPED1, SLC49A3, ABCB8, PYURF, UGT2B10, PANK3, DBF4B,
PRPF38A, CYP4F12, CYP20A1, CD82, ZBTB14, C6orf141, ZNF385A, DARS2, RNF24, RNF31, GPRC5C, HEXIM1, VDR, PEX11A, RARS1, MRPL45, HPGD, EIF3M, ETFDH, CARD19, NUFIP2, NKAIN1, TMEM242, MTBP, LRCH4,
ZNF175, CHD2, BOD1, NUP37, BPNT1, POC5, RPS27L, TMEM177, FLRT3, KNSTRN, GANAB, VPS35L, DBP, PIP5K1C, ALG13, SLC18B1, DCUN1D4, ZNF830, TMEM208, OCEL1, MAPK14, MUC15, ARFRP1, HOXB3, PRADC1,
ZNF394, TMEM168, TPT1, RAD9B, LAD1, VMAC, ATE1, TMPRSS11E, OXR1, GTF2E1, FAM91A1, ENO3, DRAM2, NUDT8, ZUP1, AMBRA1, HECW1, VPS33A, CDHR3, RPS17, SEC62, ZNF689, GOSR1, NUAK2, ERMARD,
TXNDC11, MCF2L2, VARS2, SHH, STPG2, SDE2, ATP6V1B1, IVNS1ABP, ADGRL1, RERE, LAT, EIF2B1, MCF2L, PIP4P2, TMEM259, CSTF3, MTMR9, ENO1, BORCS5, LARP1, PRKCH, SMAD6, GCN1, BORCS7-ASMT, CNN2,
SHF, VDAC2, NABP1, PLD1, ANKRD1, NSA2, POLR2K, SRRM3, S100P, DRG1, THSD4, G3BP1, TRAF6, ZNF383, RMND5A, SLC35B2, HSPA1B, KDM3A, GVQW3, SYNRG, ZNHIT6, SCRIB, MLKL, ABCD4, PTK2,
INO80, SIKE1, BICD2, PFN1, PLD3, TAF1C, MDH1B, EXD3, TMX4, FRG1, FAM177B, RAI14, EIF2B3, SNRNP70, TSPAN10, MORF4L1, CCNG2, AP5S1, PRRC2C, OPTN, IGF2BP3, SENP7, ZC3H13, AHRR, HUS1,
MSRB1, TMEM65, ZNF114, PROCR, SLTM, EIF3G, CHRM4, BGLAP, MYBPC1, KCNAB2, ARIH1, TCF19, PRNP, PKM, HERPUD2, HPS1, ZNF106, KIAA0825, TMT1B, ZNF585A, RABGAP1L, CNEP1R1, LXN, GALK2, SAMD14,
RDH14, CENPL, CITED2, NIP7, CTSC, UGT8, SCO1, CAPN10, CLU, AARS2, UBXN2A, EPHA1, ESRRA, RBBP5, CHEK2, GSAP, DCLRE1B, SLC4A9, ZKSCAN1, PGAP4, ONECUT2, MRPL44, CDCP1, DOCK6, SSBP1,
DENND3, PKIB, PREB, TRAPPC6B, TOMM7, G3BP2, ALG10B, NAT10, DAB1, SMIM10L2B, RNF141, TMEM167B, DNAH11, ICE1, BBS4, TFCP2, FAAP20, SNRNP25, RHOD, EBPL, VPS33B, N4BP1, INHBE, EMSY, RAD51C,
PLK2, SOCS7, CDA, THBS4, APMAP, ESS2, GNAS, AGPAT3, TMOD3, NECAP1, FRRS1, UBR1, PRKRIP1, CLP1, FGD3, API5, ACACA, ZNF574, CACNA1A, CAPN8, XXYLT1, REPIN1, C17orf113, NUCKS1, TTC4,
LINGO1, CCNJL, MPP1, RPS16, PKP4, PFKM, ADAP2, MAST4, SORL1, TM2D3, ESAM, CHD3, DHRS13, TMEM41A, FLAD1, EIF2AK2, STPG1, TMEM267, IL18, REXO4, SLC16A5, INPP1, SCG2, RGMB, HAL,
HMGN1, KRTAP4-7, PRKCSH, PTBP1, DDRGK1, ZNF143, DLG3, ZC3H4, ASF1A, TLR1, TRIP6, BRWD3, NDUFAF5, GADD45A, GJC2, SAP18, BRI3, UBE2N, TMEM140, ARL14EP, YAP1, JUN, SBNO1, ORC1, PGS1,
METTL9, ATP8B3, ECHDC1, FERMT1, CFL1, SOX6, HEBP2, ICE2, IMMT, GPR87, PSMB4, MLLT10, FEZ2, SNX7, ANGEL1, AFG3L2, PAM, TNIP1, POU2F3, ZNF764, MRPL11, PRPF4, UGGT1, CSNK1E, MYL12A,
HOOK2, EGLN2, SPINT1, NEURL3, SYTL1, WBP1L, ADAT2, DPH6, RPL31, SLC35F2, BPIFC, CCNB3, EFL1, SNX29, USP15, HOXC4, CUEDC1, ZMAT2, ATP8B1, HADH, ZNF827, MPHOSPH10, DDX18, CFAP69, PRPF40B,
LRBA, ZSCAN9, SSNA1, ADPGK, PHF23, STK16, RAB3IL1, SDHC, PNPLA7, BICRA, MCRIP2, GNA12, PEF1, DCTN1, RGPD8, DNAAF19, UNC5CL, EIF4G3, TMEM128, ZNF160, PLGRKT, ECT2L, SCUBE1, ABHD2, ZNF35,
JOSD2, NCKAP5L, PTCD2, BCAS3, ST3GAL1, ZNF440, UGCG, IGSF23, ACBD4, PRAF2, APPBP2, MOV10, NUTM1, DDC, CLIC4, REXO1, SLC44A1, ACY3, ZBTB6, TMCO6, ZC3HAV1, MAFF, CCDC192, PLXNB1, FLNB,
BTBD19, PIGG, NIPBL, KCNG3, ABCA10, RNF227, BTG2, PEX19, WTAP, FOSL2, SLC26A11, CD151, ANKRD54, NDUFS6, SETD2, KLK10, PLSCR1, DNPEP, RPLP2, ZNF638, ENAH, BMPR1A, KCP, BACH2, KRT14,
SIAH2, TMTC4, NOL9, KCNIP4, KATNBL1, ZNF785, UGT1A6, NRG4, FUZ, COMMD1, HSPA6, ZNF593, TMTC2, CLPB, MUCL1, GLRX2, KPNA5, ALDOA, CRBN, KIF15, HMOX2, RFC3, SMIM8, SH3GL1, COPS5,
ITGB1, IRF2BPL, PIK3C2B, NOXA1, RALGPS1, ZFP36, IGKC, TMCC3, MMS22L, TOLLIP, IER3, PCIF1, GAR1, GFM1, DLAT, RMI1, BFAR, PLPP6, FOXJ3, LEKR1, NUP42, TM4SF1, POGLUT2, LONP2, GTPBP2,
FAM131A, RPS7, ZBTB1, CD63, AKR1B10, DGUOK, SLC10A3, NOL3, CLPTM1, OGT, KRT8, RAB20, RNF113A, SOWAHC, ARL14, GCC2, MIDN, BRCA2, SARS2, MAP1S, SUSD6, QRICH1, AKNA, ZHX1, TRIM46,
TCF4, FAM187A, CNDP2, SPATA31G1, NGEF, ZKSCAN8, MNMIP1, POC1B, ISG20, CWF19L2, UGT2A3, TSHZ1, MNS1, CASP10, ABCB6, TAF6L, GPR108, UCHL3, ZNF223, PRKAG2, RXFP4, TXN, POM121, KNTC1, SENP1,
SPTBN4, MIDEAS, PDZK1, SHLD3, ALG10, GUCD1, LTBR, RNF10, MAP4K5, LRRC66, DDX21, PNN, CHRNB4, ACSM3, EYA1, DNAI1, TPM4, GGCX, VEPH1, ACAD9, DTNB, MRFAP1L1, MAGED1, TOR4A, PIK3R3,
CMC2, KPNB1, ZC3H11A, CCDC174, CLGN, PSMB3, NR0B2, PTPN14, DIDO1, NME2, ANKRD13C-DT, SYPL1, ARHGAP45, RPL6, EIF5B, MRPL57, AQR, POLM, SKIL, MGAM2, LINC02961, CPA3, TRAK2, HIPK1, MRPL21,
AGR2, ATG9B, SH3D19, FOXA3, RPLP0, TRNP1, CEACAM18, MATR3, PAPLN, MAPK13, HSPA5, EXOSC6, MRPL30, TTYH3, CDK5RAP2, MST1R, TRAF4, SCOC, CSRNP2, THBS1, SYNPO, FANK1, PPP2R1A, DISC1, KDSR,
TP53BP2, NSUN3, ZNF576, MAN2A2, STT3A, USP10, PHLDB1, PABPN1, SINHCAF, YTHDF2, YWHAB, TCFL5, CCDC59, HNF1A, XRCC2, SMARCC2, INTS6, PDZK1IP1, PCGF2, FGF9, GABARAPL1, TMEM170A, NR6A1, KIAA1217, ZNF775,
KLHL20, NUDT17, ALPK1, PDCL3, RAD21, WDR73, ATP2B4, GUSB, IL1RAP, PITPNM2, UQCC4, UBOX5, CSNK1A1, CDKL1, ARSG, NIPA1, OPLAH, BICDL2, ZNG1C, METTL3, DHX29, HELQ, GPNMB, CBL, PPCDC,
DNAJB2, PCM1, STIM2, ZNF786, STX17, ANKRD22, TXNIP, CLUH, ADPRM, DCPH1, PALMD, DNAAF5, TTC32, RHOBTB3, PFKFB1, PIGL, SPA17, FANCM, TMBIM6, RPL17-C18orf32, C12orf60, ATF6, ZMYM2, BTG1, PDLIM4,
STK40, RPS6KB2, CPT2, PTDSS2, NDP, MILR1, NDUFAF1, DPPA2, INTS14, PSMC4, TRIB1, CDCA7, EIF3H, IDS, CLUL1, GOT2, HIBADH, CDIN1, EDEM1, NOL8, PGBD5, PLEKHG5, FHDC1, DTD1, PDGFB,
LMCD1, TRMT44, MARCHF10, PKD1L2, ACCS, RBM19, CAPN1, TNPO1, ANXA9, DSC2, ID1, MLLT6, FAM216A, ZNF221, NEK9, MYDGF, PACRG, EFNA1, SMIM12, BMF, ACTR3C, VXN, CTSD, SLC39A10, DYNLT2,
DMKN, TPK1, APOOL, ECD, SPAG16, MYL6B, TRPV3, B3GALT4, WNK4, NCOA2, SLC49A4, PIP4P1, ARHGEF2, DEGS2, CCDC198, NCBP2, ZNF446, PSG8, TSLIG3A, BEGAIN, FAM111A, ZNF821, IQCH, PNISR, HES1,
THADA, NAALADL2, SLIRP, DPM1, ACIN1, SFN, LMBR1, PYCR2, FOXL1, ARHGAP4, PPM1D, PRDX1, TRMT112, DDX23, CARD14, SLC25A25, ACTN1, TCEANC2, LMNTD2, KREMEN1, POLR3F, SNX17, TRUB2, SREK1IP1, SRGAP3,
CENPO, ERLEC1, FLVCR2, FXYD3, ATN1, AMDHD1, MRPL28, LENG1, ZHX1-C8orf76, SHPRH, TGS1, C10orf90, SACK1A, EIF1AD, MAPK6, GBA1, NCOA4, NDC80, WARS1, DUSP5, MKLN1, RAPGEF3, SIAH1, TTC5, RBPJ,
SLC39A11, CALM3, SCNN1A, CTNNB1, TTC14, CYSTM1, SACM1L, SRSF6, RRS1, COX5B, SCAMP4, TOP3B, UBAC2, HINT2, PPP1R14B, AEBP2, GPR156, KCNK1, MUC21, GMPR2, C1orf21, DBF4, EME1, TSKU, UTRN,
CWC15, LETM2, MRFAP1, CSK, ZNF490, FHIP1B, CDK13, ISG15, ALG3, FAM76A, MLPH, KDM5A, EPS15, ZNF281, MPHOSPH9, LSG1, LY75, PACSIN2, OSTF1, SLC25A40, USPL1, RIOK3, MRPS21, TPRG1, COX5A,
PDE9A, C1RL, SLC25A35, CLN8, LNX1, RAB11A, CCNDBP1, TAF2, STK24, MRPS27, HMGN5, ALKBH1, LGI4, CYP39A1, H2BC11, EXTL2, JRK, SAR1B, TBPL1, ACSL5, ESRP2, JAML, NR4A2, FAM110C, ACTN4,
FSIP1, VIRMA, KDM4B, SYTL5, NFKBIA, MECOM, ZNF544, KIAA0753, LIPE, MTAP, PPARG, HNRNPH3, RAB3IP, TSPAN19, SCAMP3, TRIM69, TCP11L2, CDC26, WDR74, CTCF, IK, CDKN2B, FAM13A, CCT6A, CCNT1,
TJAP1, SMAD4, FKSG63, KIF3B, C6orf89, FMC1, INPP5K, SLCO2B1, POLR3K, CDAN1, SERPINE1, SCAI, MYO9B, NFKBIB, SLC3A1, TMEM59, SLC22A9, UBL7, FAF1, OTUD7B, SERP1, NBL1, HRCT1, ANK3, CCNL1,
TMED2, EIF4G1, UGT1A1, IPO8, NEU1, SLC66A3, MCRS1, EEF2, KDM2A, NAPRT, TRIM25, CCDC170, AIMP2, HNF4A, IDH3A, RP2, CRAT, GALE, HAUS3, IGFL2, BRI3BP, SAAL1, NIF3L1, ATG12, PARP3,
ETS2, DHX16, ODAD3, GLIPR1, CIZ1, TAF1A, TOP6BL, TBC1D13, SRC, C11orf52, CA2, USP5, SLC25A23, ALG9, HEXIM2, WSB2, SFSWAP, FAHD2A, GPSM2, NOSIP, OVOL1, CFDP1, CLN5, GSPT1, HEG1,
TTC9, ZMPSTE24, FARP2, IFI35, POLD4, MORF4L2, ANKRD11, DPP8, ASAH1, ZFP62, TNPO3, RPS10-NUDT3, MYL12B, PNPT1, STAT3, ARG2, GPR17, FPR1, EPCAM, RNF128, BLOC1S5-TXNDC5, CSNK1D, AKAP1, NOP10, ANKFN1,
POLR2H, ACOT7, ETV6, GTF3C3, MAP3K3, STIP1, ATAD2, NPIPB2, TRBV12-5, DNAJC25, PRKCD, METTL8, PRPF38B, ATP5MK, SH3BGRL2, INO80B-WBP1, ARRDC4, USP47, KBTBD7, MAFK, SLC33A1, ATF7, KLHL4, ABHD12, PCNX2,
PSMC2, KRR1, MCM10, STAT1, H2BC12, GATAD2B, PPT1, LY6G5C, U2SURP, MICAL2, MFSD6, UBR4, FKSG49, RPL8, ARID3B, C8orf76, ATR, FAM221A, IFI6, E4F1, ATMIN, YTHDC1, ZNF350, PDAP1, NPNT,
NDUFB6, SLC4A2, LMO7, SERPINB7, RIOK1, SPICE1, G6PD, EIF3L, PATL2, CENPH, PEX12, PSMB6, FADD, RABGEF1, AP3B1, EIF2D, CASP4, THAP5, SMAD7, LTN1, TPD52L1, SPTBN5, PSPH, ANGPTL3, GALNT4,
CCDC86, TMEM87B, PRKCE, SERINC2, BCL2L1, SLCO1B3, FOXP2, ADAT1, THOC5, SPSB2, GPAT3, CREB3, GPATCH4, FTL, WDR55, RPL11, SOX7, ZSCAN22, SELENBP1, CADM2, PI3, MTRNR2L8, ANAPC16, POT1, C6orf62,
MATCAP2, SDCCAG8, SYNJ1, PLIN4, FBXL9P, MRPL42, SMCO4, NME1, ZBTB41, IGSF9, CANT1, GPN1, PDE4D, LIMCH1, MTMR3, FUS, GATA6, PPP1R12A, LOX, ASPHD1, PEX11G, EHMT1, GATC, ZNF608, EOLA1,
APP, FRAS1, MRPS34, STYXL1, USP42, NR2C1, CTTN, INKA2, SCUBE2, TTC39C, ACKR4, PLCH1, ARHGEF17, GTPBP8, HIF1A, GHITM, INTS12, POMGNT1, ZNF778, MEPCE, RAB30, NCOA7, PMEL, EFTUD2, CHMP2A,
TESMIN, TMEM179B, ZFP36L2, HIRA, CEMIP2, SDCBP2, TLK2, RPL15, CNOT11, PDK4, SIN3B, HSPA1L, SPCS2, KNL1, FNBP4, KIF27, SPRR1B, FAM81A, TCEA2, TTPAL, EPHB6, RPP14, TBC1D8, KLK6, ZNF263,
INPP5D, COPS9, CTNND1, CLDN10, AUP1, OCIAD2, SMIM35, UFM1, MAP3K20, FOXC1, SGK1, MRPS16, CARD6, DOCK9, PUM3, ATP5MF-PTCD1, ARL14EPL, CAPZA2, SSR1, QTRT2, MNT, MMP15, UQCC1, LARP7, ASCC2,
DDX27, SLC25A51, CCSER1, SELENOP, NOC4L, STK10, RPL38, AHCYL2, ATF5, NDUFC1, FAAH2, IL4I1, ZNF276, GAB2, ZFP64, GPR160, RNF139, DDX5, NOSTRIN, RPS27A, DCTPP1, HMOX1, RAD51, SYT8, LARS1,
PFKFB2, CNTNAP2, PPP2R2A, MIGA2, ZNF580, FARP1, PWP1, SP6, CXXC5, NCOA3, CLCF1, BSCL2, BORCS8, TMEM144, TAF11, TNFAIP1, NT5C3A, CNIH1, LDHA, ZNF395, RASGRP2, UNC5B, TRMT6, NBPF1, ZNF616,
CASD1, ATP6V0A1, TMSB10, FUT1, EFHC1, KBTBD4, EPN3, POLQ, RPS6, LYSMD1, APOE, TCIRG1, THRB, TNFAIP3, MFF, GLRX, ZNF846, DZANK1, WDR89, MIEN1, TLCD4-RWDD3, GSE1, MYO7B, TXNRD1, RHOB,
C13orf46, SNX18, COPS4, H4C1, LIN37, SF3B4, ZKSCAN4, MRPL1, OXA1L, TOB1, ITPR2, HOXC6, MTLN, G0S2, SFPQ, LYZ, SMIM31, KAT6A, RAP2C, CLN6, CHPF2, NOL7, TMEM14B, CRYZ, CATIP,
ETS1
